GO term: L-rhamnose isomerase activity
Species: Escherichia coli K-12
Database: Gene Ontology annotations
Description: Catalysis of the reaction: L-rhamnose = L-rhamnulose.
Identifier: GO:0008740
Parent terms: is a intramolecular oxidoreductase activity, interconverting aldoses and ketoses
Aspect: molecular function
Evidence codes: EXP inferred from experiment; IBA biological aspect of ancestor; IDA direct assay; IEA electronic annotation

Genes annotated directly (1):
- rhaA (L-rhamnose isomerase): enables, EXP PMID:14243758; IDA PMID:1650346; EXP PMID:8564401; IEA; 1 more
